GO term: digestive tract development
Species: Mus musculus
Database: Gene Ontology annotations
Description: The process whose specific outcome is the progression of the digestive tract over time, from its formation to the mature structure. The digestive tract is the anatomical structure through which food passes and is processed.
Identifier: GO:0048565
Parent terms: is a tube development; is a animal gross anatomical part developmental process; part of digestive system development
Child terms with annotated genes: ectodermal digestive tract development (2); midgut development (11); digestive tract mesoderm development (1); enteric smooth muscle cell differentiation (1); digestive tract morphogenesis (56); embryonic digestive tract development (37); pharynx development (4); intestinal epithelial cell differentiation (28); hindgut development (11); stomach development (4); determination of digestive tract left/right asymmetry (7)
Aspect: biological process
Evidence codes: IBA biological aspect of ancestor; IDA direct assay; IEA electronic annotation; IEP expression pattern; IGI genetic interaction; IMP mutant phenotype; ISO sequence orthology

Genes annotated directly (33):
- Il1rl2 (interleukin 1 receptor-like 2): acts upstream of or within, IMP PMID:33087566
- Foxf1 (forkhead box F1): involved in, IEA; ISO
- Fgfr2 (fibroblast growth factor receptor 2): acts upstream of or within, IMP (results in development of alimentary system) PMID:15234214
- Cckbr (cholecystokinin B receptor): acts upstream of or within, IMP (results in development of stomach mucosa) PMID:15476751
- Lgr4 (leucine-rich repeat-containing G protein-coupled receptor 4): acts upstream of or within, IMP (results in development of gut) PMID:24680895
- Cobl (cordon-bleu WH2 repeat): involved in, IEP PMID:7586755
- Kit (Kit proto-oncogene receptor tyrosine kinase): involved in, IMP PMID:15067126
- Hrh2 (histamine receptor H2): acts upstream of or within, IMP (results in development of stomach mucosa) PMID:10862789; IMP (results in development of stomach mucosa) PMID:15476751
- Pdgfa (platelet derived growth factor, alpha): acts upstream of or within, IGI with Pdgfc PMID:23938297 | involved in, IMP PMID:10903171
- Smo (smoothened, frizzled class receptor): acts upstream of or within, IMP PMID:19619492
- Rcbtb2 (regulator of chromosome condensation (RCC1) and BTB (POZ) domain containing protein 2): acts upstream of or within, IMP PMID:26291700
- Fat4 (FAT atypical cadherin 4): acts upstream of or within, IMP (results in development of intestine) PMID:21303848 | involved in, IEA
- Muc19 (mucin 19): acts upstream of or within, IMP PMID:37475871
- Pdgfc (platelet-derived growth factor, C polypeptide): acts upstream of or within, IGI with Pdgfa PMID:23938297
- Clmp (CXADR-like membrane protein): involved in, IEA; ISO
- Fabp1 (fatty acid binding protein 1, liver): acts upstream of or within, IMP PMID:31905021
- Pdx1 (pancreatic and duodenal homeobox 1): acts upstream of or within, IMP PMID:19619492
- Dicer1 (dicer 1, ribonuclease type III): acts upstream of or within, IMP (results in development of stomach) PMID:21307095
- Nkx2-2 (NK2 homeobox 2): acts upstream of or within, IMP (results in development of duodenum) PMID:18987169
- Cldn18 (claudin 18): acts upstream of or within, IMP PMID:22437732
- Myocd (myocardin): acts upstream of or within, IMP (results in development of esophagus smooth muscle) PMID:21357509; IMP (results in development of large intestine smooth muscle) PMID:21357509; IMP (results in development of stomach smooth muscle) PMID:21357509
- Rb1 (RB transcriptional corepressor 1): acts upstream of or within, IMP (results in development of jejunum) PMID:17257418; IMP (results in development of duodenum) PMID:17257418
- Alx4 (aristaless-like homeobox 4): acts upstream of or within, IMP PMID:9268572
- Dchs1 (dachsous cadherin related 1): acts upstream of or within, IMP (results in development of intestine) PMID:21303848 | involved in, IEA
- Nkx2-3 (NK2 homeobox 3): acts upstream of or within, IMP (results in development of intestinal villus) PMID:10207146; IMP (results in development of intestine) PMID:10926756
- Chd8 (chromodomain helicase DNA binding protein 8): acts upstream of or within, IMP PMID:27602517 | involved in, IBA; IEA
- Mixl1 (Mix paired-like homeobox): acts upstream of or within, IMP (results in development of gut) PMID:12117810
- Nfe2l2 (nuclear factor, erythroid derived 2, like 2): acts upstream of or within, IMP PMID:36720308
- Col3a1 (collagen, type III, alpha 1): acts upstream of or within, IMP (results in development of intestine) PMID:9050868 | involved in, IMP PMID:20587693
- Npr2 (natriuretic peptide receptor 2): involved in, IMP PMID:32901096
- Ugt1a1 (UDP glucuronosyltransferase 1 family, polypeptide A1): acts upstream of or within, IDA PMID:36720308
- Nkx2-6 (NK2 homeobox 6): involved in, IEP PMID:9545560; IEA
- Fgf10 (fibroblast growth factor 10): acts upstream of or within, IMP (results in development of alimentary system) PMID:15234214

Genes annotated directly: involved in, IBA (4):
Cdx1, Cdx2, Nipbl, Cdx4

Genes annotated directly: involved in, IEA (5):
Cyp1a1, Dchs2, Ccnb1, Pkd1, Tgfb1

Further genes annotated to more specific terms (110):
Acvr2b, Ada, Agr2, Aldh1a2, Arx, Ascl1, Ass1, Bcl2, C1galt1, Cbfa2t2, Ccdc39, Ccdc40, Cdh1, Cfc1, Chrd, Cps1, Crkl, Ctnnb1, Dact1, Dnaaf1, Dnaaf19, Ednrb, Egfr, Epb41l5, Ephb3,
Ext1, Fgf9, Fgfr3, Filip1l, Foxe1, Foxf2, Foxl1, Foxp4, Gata4, Gata5, Gata6, Gli2, Gli3, Gsdmc2, Hif1a, Hlx, Hmgcs2, Hnf1b, Hoxa13, Hoxa5, Hoxd13, Id2, Ift172, Ihh, Il6st,
Kcnq1, Klf5, Mamdc4, Megf8, Mir203, Mir7-1, Mir7-2, Myb, Nckap1, Nkx3-2, Nodal, Notch1, Nphp3, Otc, Ovol2, Pcsk5, Pdgfra, Percc1, Pitx2, Pkdcc, Prdm1, Ptk6, Rarb, Rarres2, Rbpms2,
Reg1, Sall1, Sav1, Sct, Sfrp1, Sfrp2, Sfrp5, Shh, Shox2, Six2, Smad2, Smad3, Sox10, Sox11, Sox17, Spdef, Src, Stra6, Stx2, Tcf21, Tcf7, Tcf7l2, Tgfb2, Tigar, Tmigd1,
Tnf, Trp63, Trp73, Vangl2, Vps52, Wnt11, Wnt5a, Yap1, Yipf6, Zic3
